Organism: Homo sapiens
Source: Enrichr library UK Biobank GWAS v1
Set type: genes mapped to variants associated with a trait
Resource: https://www.ukbiobank.ac.uk/tag/gwas/

Genes (17):
- ITGA1 (integrin subunit alpha 1)
- CYP21A2 (cytochrome P450 family 21 subfamily A member 2)
- BRD2 (bromodomain containing 2)
- MICB (MHC class I polypeptide-related sequence B)
- HLA-DRA (major histocompatibility complex, class II, DR alpha)
- HLA-B (major histocompatibility complex, class I, B)
- H4C8 (H4 clustered histone 8)
- TRIM27 (tripartite motif containing 27)
- RPP21 (ribonuclease P subunit p21)
- APOM (apolipoprotein M)
- C2 (complement C2)
- PSORS1C2 (psoriasis susceptibility 1 candidate 2)
- HLA-DQB1 (major histocompatibility complex, class II, DQ beta 1)
- H4C13 (H4 clustered histone 13)
- HLA-G (major histocompatibility complex, class I, G)
- SYNE3 (spectrin repeat containing nuclear envelope family member 3)
- EGFL8 (EGF like domain multiple 8)

Set: Follows gluten-free diet 20086 8
